ADRBK1
Homo sapiens, Enrichr library KEA 2015

Set type: substrates of a kinase
Resource: http://amp.pharm.mssm.edu/Enrichr

Genes (25):
ADRA2A, ADRB2, BDKRB2, CHRM2, CLTB, EZR, FPR1, HRH1, IRS1, KCNIP3, MAPK14, MC4R, MSN, NEDD4, OPRD1, OPRM1, PDE6G, PDGFRB, RDX, RPLP2, SLC9A5, SMAD2, SNCA, TBXA2R, TUBB3
